Organism: Schizosaccharomyces pombe
Source: Gene Ontology annotations
Aspect: biological process
Evidence codes: IBA biological aspect of ancestor

Genes annotated directly (1):
- bmc1 (Bin3 family regulator): involved in, IBA

Further genes annotated to more specific terms (7):
gar1, nhp2, nop10, cbf5, mtl16, pus1, pus7

GO term: snRNA modification
The covalent alteration of one or more nucleotides within snRNA, resulting in a change in the properties of the snRNA.
Identifier: GO:0040031
Parent terms: is a RNA modification; is a snRNA processing
Child terms with annotated genes: snRNA pseudouridine synthesis (6); snRNA (adenine-N6)-methylation (1)
